Organism: Gallus gallus
Source: miRDB v6.0
Method: targets predicted by MirTarget, scored from 50 to 100; a score above 80 is most likely real

Predicted targets, score 80 to 90 (78):
- ABCG2 (ATP binding cassette subfamily G member 2)
- ANKRD12 (ankyrin repeat domain 12)
- ARNT2 (aryl hydrocarbon receptor nuclear translocator 2)
- ATP9B (ATPase phospholipid transporting 9B (putative))
- BEND6 (BEN domain containing 6)
- BICD1 (BICD cargo adaptor 1)
- BMPR1A (bone morphogenetic protein receptor type 1A)
- C2orf50 (chromosome 2 open reading frame 50)
- CD83 (CD83 molecule)
- CELF2 (CUGBP Elav-like family member 2)
- CIAO2B (cytosolic iron-sulfur assembly component 2B)
- CLASP1 (cytoplasmic linker associated protein 1)
- CLEC16A (C-type lectin domain family 16 member A)
- CLMP (CXADR like membrane protein)
- DCAF12L2 (DDB1 and CUL4 associated factor 12 like 2)
- DCUN1D1 (defective in cullin neddylation 1 domain containing 1)
- DKK3 (dickkopf WNT signaling pathway inhibitor 3)
- DPM1 (dolichyl-phosphate mannosyltransferase subunit 1, catalytic)
- EEF1E1 (eukaryotic translation elongation factor 1 epsilon 1)
- ETNPPL (ethanolamine-phosphate phospho-lyase)
- EVA1A (eva-1 homolog A, regulator of programmed cell death)
- FAM84B (family with sequence similarity 84 member B)
- GCNT4 (glucosaminyl (N-acetyl) transferase 4, core 2)
- HDLBP (high density lipoprotein binding protein)
- HGF (hepatocyte growth factor)
- IFFO2 (intermediate filament family orphan 2)
- IKZF3 (IKAROS family zinc finger 3)
- JAM3 (junctional adhesion molecule 3)
- KIF14 (kinesin family member 14)
- KIF1BP (KIF1 binding protein)
- KIF26A (kinesin family member 26A)
- KLB (klotho beta)
- KLF3 (Kruppel-like factor 3 (basic))
- KLHL11 (kelch like family member 11)
- KLHL42 (kelch like family member 42)
- LATS2 (large tumor suppressor kinase 2)
- LOC107054332 (poly [ADP-ribose] polymerase 11-like)
- LOC418421 (suppressor of tumorigenicity 14 protein homolog)
- MAML1 (mastermind like transcriptional coactivator 1)
- MAP6 (microtubule associated protein 6)
- MFSD14A (major facilitator superfamily domain containing 14A)
- MTFR2 (mitochondrial fission regulator 2)
- NRXN1 (neurexin 1)
- PARP11 (poly(ADP-ribose) polymerase family member 11)
- PAX7 (paired box 7)
- PECAM1 (platelet and endothelial cell adhesion molecule 1)
- PEX11A (peroxisomal biogenesis factor 11 alpha)
- PLXNA4 (plexin A4)
- PREX1 (phosphatidylinositol-3,4,5-trisphosphate dependent Rac exchange factor 1)
- PSTPIP2 (proline-serine-threonine phosphatase interacting protein 2)
- PURG (purine rich element binding protein G)
- RAD54B (RAD54 homolog B (S. cerevisiae))
- RAPGEF6 (Rap guanine nucleotide exchange factor 6)
- RBM12B (RNA binding motif protein 12B)
- RUNX1 (runt-related transcription factor 1)
- SEMA5B (semaphorin 5B)
- SIK3 (SIK family kinase 3)
- SLC35F1 (solute carrier family 35 member F1)
- SLC38A9 (solute carrier family 38 member 9)
- SLC9A9 (solute carrier family 9 member A9)
- SPIRE1L (spire-type actin nucleation factor 1-like)
- SPRED1 (sprouty related EVH1 domain containing 1)
- SSR1 (signal sequence receptor subunit 1)
- TAF2 (TATA-box binding protein associated factor 2)
- THAP12 (THAP domain containing 12)
- THRB (thyroid hormone receptor beta)
- TMCO4 (transmembrane and coiled-coil domains 4)
- TMSB15B (thymosin beta 15B)
- TNFAIP8 (TNF alpha induced protein 8)
- UBE2W (ubiquitin conjugating enzyme E2 W (putative))
- UHRF1BP1 (UHRF1 binding protein 1)
- UPF1 (UPF1, RNA helicase and ATPase)
- USP20 (ubiquitin specific peptidase 20)
- XKR4 (XK related 4)
- ZFAND5 (zinc finger AN1-type containing 5)
- ZFAND6 (zinc finger AN1-type containing 6)
- ZMYM4 (zinc finger MYM-type containing 4)
- ZNF767 (zinc finger family member 767)

Predicted targets, score 90 to 100 (41):
- BMPR2 (bone morphogenetic protein receptor type 2)
- BRAP (BRCA1 associated protein)
- CALB1 (calbindin 1)
- CAPN2 (calpain 2)
- CBP2B1 (corneous beta protein family 2 subfamily B member 1)
- CDH10 (cadherin 10)
- CDK6 (cyclin dependent kinase 6)
- CNOT6 (CCR4-NOT transcription complex subunit 6)
- CRMP1 (collapsin response mediator protein 1)
- DCLK2 (doublecortin like kinase 2)
- DIO2 (deiodinase, iodothyronine type II)
- EXOC2 (exocyst complex component 2)
- FAM171B (family with sequence similarity 171 member B)
- FAM219A (family with sequence similarity 219 member A)
- FOXN3 (forkhead box N3)
- GPR78 (G protein-coupled receptor 78)
- HNRNPA2B1 (heterogeneous nuclear ribonucleoprotein A2/B1)
- IL31RA (interleukin 31 receptor A)
- KDSR (3-ketodihydrosphingosine reductase)
- KIAA1958 (KIAA1958)
- KLF9 (Kruppel like factor 9)
- LOC121106448 (SLIT and NTRK like family member 2)
- MAP3K1 (mitogen-activated protein kinase kinase kinase 1)
- METTL11B (methyltransferase like 11B)
- MMP16 (matrix metallopeptidase 16)
- MTPN (myotrophin)
- NAA50 (N(alpha)-acetyltransferase 50, NatE catalytic subunit)
- NICOL1 (NELL2 interacting cell ontogeny regulator 1)
- PPARGC1A (PPARG coactivator 1 alpha)
- PSD3 (pleckstrin and Sec7 domain containing 3)
- PTMA (prothymosin, alpha)
- SETD7 (SET domain containing lysine methyltransferase 7)
- STRBP (spermatid perinuclear RNA binding protein)
- TNFAIP1 (TNF alpha induced protein 1)
- UBE2G1 (ubiquitin conjugating enzyme E2 G1)
- VIPR1 (vasoactive intestinal peptide receptor 1)
- XKR6 (XK related 6)
- YPEL2 (yippee like 2)
- ZBTB20 (zinc finger and BTB domain containing 20)
- ZBTB21 (zinc finger and BTB domain containing 21)
- ZCCHC8 (zinc finger CCHC-type containing 8)

Transcript models since retired from RefSeq, score 80 or more (95):
NM_001012921, NM_204265, XM_001233410, XM_001234658, XM_004938296, XM_004940844, XM_004940845, XM_004942106, XM_004942108, XM_004942686, XM_004947485, XM_004949280, XM_004949281, XM_004949282, XM_004949283, XM_004949285, XM_004949286, XM_015275131, XM_015275345, XM_015275891, XM_015277328, XM_015277329, XM_015277572, XM_015278017, XM_015278020,
XM_015278634, XM_015279424, XM_015279837, XM_015280443, XM_015280444, XM_015280445, XM_015280446, XM_015280448, XM_015280450, XM_015280621, XM_015280698, XM_015281661, XM_015281662, XM_015281663, XM_015281664, XM_015282176, XM_015284514, XM_015284515, XM_015284891, XM_015284892, XM_015285145, XM_015285152, XM_015285153, XM_015285154, XM_015285157,
XM_015285158, XM_015285159, XM_015285697, XM_015287740, XM_015287741, XM_015287742, XM_015287743, XM_015288082, XM_015288452, XM_015288454, XM_015288825, XM_015290845, XM_015290847, XM_015290848, XM_015290852, XM_015290853, XM_015291998, XM_015292484, XM_015294110, XM_015294111, XM_015294113, XM_015294532, XM_015294536, XM_015296828, XM_015296829,
XM_015297033, XM_015297700, XM_015297705, XM_015297731, XM_015297738, XM_015298229, XM_015298231, XM_015298713, XM_015299299, XM_015299495, XM_015299500, XM_015299501, XM_015299502, XM_015299503, XM_015299505, XM_015301124, XM_417632, XM_420344, XM_421638, XM_422361

microRNA: gga-miR-1693
